GO term: plasma membrane raft polarization
Species: Nakaseomyces glabratus CBS 138
Database: Gene Ontology annotations
Description: The clustering and aggregation of a plasma membrane into domains. This serves as a mechanism to compartmentalize cellular activities and to establish cell polarity.
Identifier: GO:0044858
Synonyms: plasma membrane polarization
Parent terms: is a membrane raft polarization; is a plasma membrane raft distribution
Aspect: biological process
Evidence codes: IMP mutant phenotype

Genes annotated directly (1):
- ERG6 (sterol 24-C-methyltransferase): acts upstream of or within, IMP PMID:39477913
